Plantar telangiectasia
Homo sapiens, Human Phenotype Ontology gene annotations

Telangiectases (small dilated blood vessels) located on the skin of sole of foot.

Identifier: HP:0100870
Synonyms: Plantar teleangiectasia; Telangiectases of soles; Teleangiectases of soles
Parent terms: is a Telangiectasia of the skin; is a Abnormality of the plantar skin of foot

Genes with this phenotype in their diseases (1):
- SOX18 (SRY-box transcription factor 18): Hypotrichosis-lymphedema-telangiectasia-renal defect syndrome (ORPHA:69735, very frequent)
